# leukotriene B4 12-hydroxy dehydrogenase activity

Organism: Rattus norvegicus
Source: Gene Ontology annotations
Aspect: molecular function
Evidence codes: IEA electronic annotation; ISO sequence orthology; ISS sequence or structural similarity

Catalysis of the reaction: leukotriene B4 + NADP+ = 12-oxo-leukotriene B4 + NADPH + H+.

Genes annotated directly (1):
- Ptgr1 (prostaglandin reductase 1): enables, ISS; IEA; ISO

Identifier: GO:0097257
Synonyms: leukotriene B4 12-hydroxydehydrogenase activity
Parent terms: is a oxidoreductase activity, acting on CH-OH group of donors
